microRNA set: VANGL2
Species: Homo sapiens
Database: miEAA, NPInter mature

microRNAs (23):
hsa-miR-1253 hsa-miR-151a-3p hsa-miR-185-3p hsa-miR-196b-3p hsa-miR-216a-3p hsa-miR-27a-3p hsa-miR-27b-3p hsa-miR-3065-3p hsa-miR-3169 hsa-miR-3187-3p hsa-miR-3202 hsa-miR-329-3p hsa-miR-362-3p hsa-miR-377-3p hsa-miR-382-3p hsa-miR-4306 hsa-miR-654-3p hsa-miR-655-3p hsa-miR-7-1-3p hsa-miR-7-2-3p hsa-miR-890 hsa-miR-922 hsa-miR-92a-2-5p
